ZNF232 (zinc finger protein 232)
Homo sapiens, ChEA3 tissue library, all tissues

Content: genes co-expressed with the factor in samples of this tissue

Co-expressed genes (300):
FKBP3, EEF1E1, SLIRP, SSBP1, TMEM258, TIMM8B, TMA7, SNRPF, NDUFS5, HELLS, RAN, SNRPG, HAUS1, COA3, NDUFB6, SARNP, TMEM97, RPL39L, PSMB6, LARP7, ATP5MK, H2AZ1, COX6A1, SNRPD1, POLR2I,
LSM3, PSMB5, TOMM5, COXFA4, NDUFB4, SNRPE, THYN1, NOP10, LSM6, KNOP1, LSM5, SUMO1, PSMA4, SNRPD2, RP11-486M3.3, UQCR10, SRP14, POMP, POLR3G, ANAPC11, GINS2, NR6A1, SEM1, PCLAF, YAE1,
TIMCC, PET100, SUMO2, HMGB1, ERVMER34-1, USP44, POLR2F, HSPE1, DPY30, POLR2G, PDHB, POU5F1B, ATP5IF1, HIKESHI, ACAT2, ZFP42, ARL3, COX7C, EXOSC8, MRPS18C, PSMA2, C11orf98, ATP5PF, LDHB, MRPL20,
ROMO1, UBE2N, BEX3, TERF1, NDUFC1, CNIH4, UBL5, SNRPB2, GTF3C6, RP11-240B13.2, NDUFB3, SMIM26, CKS1B, TPRKB, CTC-487M23.8, PSMB1, ATP5MF, NME1, AIMP2, ENY2, TCEAL8, COX5B, APEX1, HMGB3, L1TD1,
NANOG, NHP2, CKS2, POLR2K, RBX1, CDC123, RPP30, NDUFA6, RTRAF, RPL15, SAAL1, SNRPN, PRDX2, ATP5MJ, KGD4, MRPL11, SS18L2, ZNF738, DMAC1, CETN3, UQCC2, ANKRD18CP, GMNN, MRPL51, BCCIP,
MRPL14, SRP9, PSMA3, COX16, PPAT, RBIS, SINHCAF, MRPL50, ELOB, ADSL, TXNDC17, PTMA, HMGN3, SNRPA1, UBE2V2, TRMT112, PSMB2, ATP5MG, TIMM13, SSB, BEX1, CNMD, COX7B, RPS19, ATP5PO,
RPAIN, MRPL42, NDUFA13, MRPL13, DGUOK, GTF2A2, NDUFAB1, COX7A2, SNRPC, VRK1, ABRACL, TIMM8A, PSMB7, CDC26, RPS14, TMEM14B, ZNF22, NUDT11, CENPN, UQCRH, PGBD1, MIS18A, RBM8A, TATDN1, SNRPD3,
COPS8, GCSH, SKIDA1, NDUFB8, ZNHIT3, ERG28, TMSB15A, TAF9, MRPL36, ILF2, MTF2, MRPL33, SNURF, MAD2L1, CRIPTO3, NDUFA12, CRIPTO, UQCRQ, JPT1, RPA3, RBMX, TBCA, CXADR, CSRP2, OSTC,
NDUFC2-KCTD14, NUDT1, NDUFV2, PBDC1, EXOSC9, MRPS31, TRMT10C, COPS9, MRPL21, ZIC2, SELENOH, DYNLT1, COA4, CFAP20, ZIC5, NDUFAF4, XRCC5, NDUFA8, TOMM6, EMC4, RFC4, PFDN4, MRPL27, MSH2, MRPL22,
TIMM10, CPSF3, CLSPN, MAD2L2, SKP1, SVBP, CENPW, COMMD6, ZNF519, CHCHD1, CCDC167, RNASEH2A, DNAJC8, KLHL23, MRPS7, PAM16, ACP1, LSM12, PARK7, ZCCHC17, ELOC, ATP5MC1, CACYBP, SERF1B, MRPL15,
PAK1IP1, SNRNP25, AC022182.2, WNK3, OARD1, NUDT15, DTYMK, HMGN2, ZNG1F, STOML2, PSMD7, RFC3, PHAX, MOB4, PHPT1, ZNF680, PAFAH1B3, CIAO2A, COMMD1, NAE1, NDUFB2, SLC7A3, NDUFB1, NASP, BANF1,
SRSF7, MRPS28, PSMD14, EXTL2, SLC16A1, RP11-701H24.9, HPF1, UBE2T, JADE1, RP11-977G19.10, TIMM21, CRYGEP, RPSAP70, ZNF121, ESF1, NEDD8, MORF4L1, ATP5MC2, RND2, CCNB2, DCAF13, C11orf58, COPS6, LRR1, ITGB3BP
